Relations of Homo sapiens LRRC37A2 in curated interaction databases, through Pathway Commons

LRRC37A2 interacts with CORO1A (BioGRID) [PMID 33961781]; DUSP29 (BioGRID) [PMID 33961781]; GAPDHS (BioGRID) [PMID 33961781]; GSK3A (IntAct/BioGRID) [PMID 30824926]; NCS1 (BioGRID) [PMID 33961781]; PDK1 (IntAct/BioGRID) [PMID 32707033]; SRC (BioGRID) [PMID 33961781]; VIRMA (BioGRID) [PMID 29507755].